Disease: dyskeratosis congenita
Species: Homo sapiens
Database: Rat Genome Database disease ontology annotations
Description: A skin disease characterized by cutaneous pigmentation, premature graying, dystrophy of the nails, leukoplakia of the oral mucosa, continuous lacrimation due to atresia of the lacrimal ducts, often thrombocytopenia, anemia, testicular atrophy in the male carriers and predisposition to cancer.
Identifier: DOID:2729
Parent terms: is a digenic disease; is a Skin Abnormalities; is a Genetic Skin Diseases
Child terms with annotated genes: digenic dyskeratosis congenita (1); X-linked dyskeratosis congenita (5); Autosomal Dominant Dyskeratosis Congenita (8); Autosomal Recessive Dyskeratosis Congenita (14)
Evidence codes: EXP inferred from experiment; IAGP association of genotype and phenotype; ISO sequence orthology; ISS sequence or structural similarity

Genes annotated directly (16):
- CTC1 (CST telomere replication complex component 1): IAGP from ClinVar; IAGP from ClinVar PMID:16199547; IAGP from ClinVar PMID:17576681; 8 more
- PARN (poly(A)-specific ribonuclease): IAGP from ClinVar PMID:16199547
- NOP10 (NOP10 ribonucleoprotein): IAGP from ClinVar
- TP53 (tumor protein p53): ISS from MouseDO
- DKC1 (dyskerin pseudouridine synthase 1): IAGP from ClinVar; IAGP from OMIM; IAGP from ClinVar PMID:10364516; 24 more
- NHP2 (NHP2 ribonucleoprotein): IAGP from ClinVar; IAGP from ClinVar PMID:16199547; IAGP from ClinVar PMID:17576681; 2 more
- GAR1 (GAR1 ribonucleoprotein): EXP from CTD PMID:22299032
- NPM1 (nucleophosmin 1): EXP from CTD PMID:31570891; IAGP from ClinVar PMID:15659725
- TYMS (thymidylate synthetase): IAGP from ClinVar PMID:25741868
- TEN1 (TEN1 subunit of CST complex): ISS from MouseDO
- WRAP53 (WD repeat containing antisense to TP53): IAGP from ClinVar; IAGP from ClinVar PMID:25741868; IAGP from ClinVar PMID:28492532
- TERT (telomerase reverse transcriptase): EXP from CTD PMID:16247010; IAGP from ClinVar; IAGP from ClinVar PMID:15814878; 33 more
- POT1 (protection of telomeres 1): IAGP from ClinVar PMID:25741868
- ZCCHC8 (zinc finger CCHC-type containing 8): IAGP from ClinVar PMID:25741868
- TERC (telomerase RNA component): EXP from CTD PMID:17785587; IAGP from ClinVar; IAGP from ClinVar PMID:11574891; 6 more
- TINF2 (TERF1 interacting nuclear factor 2): EXP from CTD PMID:18252230; IAGP from ClinVar; IAGP from ClinVar PMID:16199547; 6 more

Further genes annotated to more specific terms (12):
ACD, LDB3, DCLRE1B, DTNA, RTEL1-TNFRSF6B, INPP4A, PKP2, RTEL1, LOC110806306, JUP, SCN5A, TNXB
